# TERT

Organism: Homo sapiens
Source: miEAA, miRTarBase mature

microRNAs (32):
- hsa-miR-4323
- hsa-miR-422a
- hsa-miR-3620-3p
- hsa-miR-4758-3p
- hsa-miR-197-3p
- hsa-miR-335-5p
- hsa-miR-181a-5p
- hsa-miR-3605-5p
- hsa-miR-532-5p
- hsa-miR-1255a
- hsa-miR-6740-3p
- hsa-miR-1255b-5p
- hsa-miR-4770
- hsa-miR-1226-3p
- hsa-miR-3682-3p
- hsa-miR-4733-3p
- hsa-miR-3064-5p
- hsa-miR-4712-3p
- hsa-miR-512-5p
- hsa-miR-346
- hsa-miR-143-3p
- hsa-miR-138-5p
- hsa-miR-1207-5p
- hsa-miR-6776-3p
- hsa-miR-3161
- hsa-miR-193b-3p
- hsa-miR-6760-3p
- hsa-miR-498-5p
- hsa-miR-7112-3p
- hsa-miR-1266-5p
- hsa-miR-1182
- hsa-miR-6088
